Organism: Rattus norvegicus
Source: Gene Ontology annotations
Aspect: biological process
Evidence codes: IBA biological aspect of ancestor; ISO sequence orthology

Genes annotated directly (4):
- Apoa2 (apolipoprotein A2): involved in, ISO
- Apoc1 (apolipoprotein C1): involved in, IBA; ISO
- Apoc2 (apolipoprotein C2): involved in, ISO
- Nfkbia (NFKB inhibitor alpha): acts upstream of, ISO

Further genes annotated to more specific terms (31):
Mir206, Mir33, Mir106a, Mir301b, Pla2g10, Mir128-1, Pcsk9, Mir19b2, Shh, Mir145, Mir185, Egf, Mir27b, Apoe, Mir27a, Mir148a, Adipoq, Srebf2, Apoc3, Mir9-1, Mir19b1, Mir93, Mir17, Mir9-3, Abca2,
Irak1, Mir128-2, Mir130b, Mir144, Mapk3, Mir9-2

GO term: negative regulation of cholesterol transport
Any process that stops, prevents, or reduces the frequency, rate or extent of the directed movement of cholesterol into, out of or within a cell, or between cells, by means of some agent such as a transporter or pore.
Identifier: GO:0032375
Synonyms: down regulation of cholesterol transport; down-regulation of cholesterol transport; downregulation of cholesterol transport
Parent terms: is a negative regulation of sterol transport; is a regulation of cholesterol transport
Regulates: negatively regulates cholesterol transport
Child terms with annotated genes: negative regulation of intracellular cholesterol transport (6); negative regulation of cholesterol import (3); negative regulation of cholesterol efflux (27); negative regulation of reverse cholesterol transport (1)
